GOBP_LEUKOCYTE_MIGRATION_INVOLVED_IN_INFLAMMATORY_RESPONSE
Mus musculus, MSigDB 2026.2.Mm, GO biological process

leukocyte migration involved in inflammatory response

Exact source: GO:0002523

Members (27):
- Adam8 (a disintegrin and metallopeptidase domain 8)
- Alox5 (arachidonate 5-lipoxygenase)
- Aoc3 (amine oxidase, copper containing 3)
- Ccl2 (C-C motif chemokine ligand 2)
- Ccr6 (C-C motif chemokine receptor 6)
- Cd24a (CD24a antigen)
- Cmtm4 (CKLF-like MARVEL transmembrane domain containing 4)
- Cx3cl1 (C-X3-C motif chemokine ligand 1)
- Elane (elastase, neutrophil expressed)
- Ffar2 (free fatty acid receptor 2)
- Fut7 (fucosyltransferase 7)
- Gm5849 (predicted gene 5849)
- Hc (hemolytic complement)
- Itgam (integrin alpha M)
- Itgb2 (integrin beta 2)
- Jam3 (junction adhesion molecule 3)
- Lbp (lipopolysaccharide binding protein)
- Mdk (midkine)
- Ninj1 (ninjurin 1)
- Ppbp (pro-platelet basic protein)
- Ptn (pleiotrophin)
- Rtn4 (reticulon 4)
- S100a8 (S100 calcium binding protein A8 (calgranulin A))
- S100a9 (S100 calcium binding protein A9 (calgranulin B))
- Slamf1 (signaling lymphocytic activation molecule family member 1)
- Slamf8 (SLAM family member 8)
- Tbx21 (T-box 21)
